benign neoplasm
Saccharomyces cerevisiae S288C, Alliance of Genome Resources disease annotations

A disease of cellular proliferation that results in abnormal growths in the body which lack the ability to metastasize.

Identifier: DOID:0060072
Synonyms: benign neoplasms
Parent terms: is a disease of cellular proliferation
Child terms with annotated genes: cell type benign neoplasm (133); organ system benign neoplasm (96); hamartoma (9)
Evidence codes: IEA electronic annotation

Associated genes (4):
- ALG9 (dolichyl-P-Man:Man(6)GlcNAc(2)-PP-dolichol alpha-1,2-mannosyltransferase): implicated via orthology, IEA based on Alg9 (Dme)
- RAS1 (Ras family GTPase RAS1): implicated via orthology, IEA based on Ras85D (Dme)
- RAS2 (Ras family GTPase RAS2): implicated via orthology, IEA based on Ras85D (Dme)
- ALG3 (dolichyl-P-Man:Man(5)GlcNAc(2)-PP-dolichol alpha-1,3-mannosyltransferase): implicated via orthology, IEA based on Alg3 (Dme)

Further genes annotated to more specific terms (177):
SDH9, MEU1, URA8, SET4, PTP1, HCM1, ALD2, NTG2, CRM1, CMP2, MCD1, YVC1, TIM18, TUB2, SWT21, SDH2, PRE3, RAD26, TUB3, CAK1, TOR2, JHD2, POL30, MSH3, IDP2,
LAP2, RAD3, STE11, RAT1, CKI1, COQ6, FUS3, CKB1, URA7, TDH2, UBP5, SAS3, GTT2, SET3, CTF4, SFT1, SSE2, MPH1, CNA1, AAH1, BIM1, HSP82, ARC15, SNF5, FKH1,
CPR1, RAD10, EKI1, CYC8, MCH4, CDC10, HNT2, TSA1, HTA1, APC2, SET2, MLH1, TPK2, TDH3, SEC23, ESBP6, NPL3, FUM1, VPS73, TSC11, MRK1, PLB2, HTA2, YKU80, PHO8,
EST2, CDC15, PTP3, IDP1, MSH2, VMA5, RPS15, GPA2, URA2, GCN5, HSC82, DBP2, POL2, TDA1, HOG1, GBP2, UBX4, VPS30, TPK1, GZF3, SPS1, CYC1, ACT1, ALD5, CPR3,
TPK3, SDH5, TDH1, NAP1, RSC2, ALD6, MET12, CTA1, ELG1, BOR1, HRR25, OGG1, YNG2, ALD4, KSS1, GPA1, RAD4, KGD2, SWH1, PLB3, OSH3, RSC1, RIM11, MIH1, CAC2,
SCH9, BUD2, IDP3, NTG1, PDH1, COY1, SHH3, PHO23, SPE1, NMA111, CYC7, CTT1, BRF1, ALD3, MGT1, CCC2, RAD52, YNK1, VVS1, TEP1, OSH2, SDH7, GIS1, SDH4, SDH1,
GAT1, CKB2, HDA1, YKU70, STE13, TOR1, GCN2, PLC1, TEL1, PLB1, ARC40, SFH1, SPO1, SDH3, RHB1, MUP1, TOP2, RPH1, ENV9, BET1, CDC73, CDC42, YCF1, MET13, DAP2,
SHH4, TSA2
